SPPL2A (Homo sapiens): relations recorded in curated interaction databases

SPPL2A interacts with CCNF (BioGRID) [PMID 36114006]; DDX39A (BioGRID) [PMID 32393512]; KIR2DL4 (BioGRID) [PMID 33961781]; LGALS8 (IntAct/BioGRID) [PMID 26186194, 28514442, 33961781]; NFKB1 (IntAct/BioGRID) [PMID 21988832]; SGTA (IntAct/BioGRID/HPRD) [PMID 16189514, 25416956, 32296183]; TFRC (IntAct) [PMID 23384347]; TRIM67 (BioGRID) [PMID 36215168]; VIRMA (BioGRID) [PMID 29507755]; WFS1 (IntAct) [PMID 32814053].